# GO0035418 protein localization to synapse

Organism: Homo sapiens
Source: miEAA, miRWalk GO mature

microRNAs (7):
- hsa-let-7e-5p
- hsa-miR-10a-5p
- hsa-miR-155-5p
- hsa-miR-335-5p
- hsa-miR-375-3p
- hsa-miR-378a-3p
- hsa-miR-9-5p
